DTD2
Homo sapiens, miEAA, miRTarBase mature

microRNAs (39):
- hsa-miR-30b-3p
- hsa-miR-665
- hsa-miR-6893-5p
- hsa-miR-6847-3p
- hsa-miR-4284
- hsa-miR-485-5p
- hsa-miR-7160-5p
- hsa-miR-887-5p
- hsa-miR-149-3p
- hsa-miR-4768-3p
- hsa-miR-3689a-3p
- hsa-miR-24-3p
- hsa-miR-3689b-3p
- hsa-miR-6785-5p
- hsa-miR-30c-2-3p
- hsa-miR-940
- hsa-miR-4728-5p
- hsa-miR-6514-3p
- hsa-miR-1273h-5p
- hsa-miR-6788-5p
- hsa-miR-6811-3p
- hsa-miR-214-5p
- hsa-miR-3929
- hsa-miR-4478
- hsa-miR-6799-5p
- hsa-miR-30c-1-3p
- hsa-miR-7106-5p
- hsa-miR-6884-5p
- hsa-miR-6883-5p
- hsa-miR-564
- hsa-miR-4722-5p
- hsa-miR-6089
- hsa-miR-6780a-5p
- hsa-miR-3689c
- hsa-miR-6808-5p
- hsa-miR-4649-3p
- hsa-miR-1827
- hsa-miR-181b-5p
- hsa-miR-6779-5p
